Set: hsa-miR-548u
Species: Homo sapiens
Database: Harmonizome dataset TargetScan Predicted Conserved microRNA Targets
Link: http://www.targetscan.org/cgi-bin/targetscan/vert_70/targetscan.cgi?mirg=hsa-miR-548u
Set type: microRNA
Association: target gene-microRNA associations predicted using conserved miRNA seed sequences
Measurement: association by computational motif search

Genes (344):
SPMIP4, CCNT2, ESRP2, ACSL5, PI4K2B, SEC14L1, MTCP1, HERC3, PKP2, IMPG2, SLC4A4, KDM7A, AGFG1, ST6GAL2, SH3RF3, CRIM1, TMX3, GLI2, SLC16A1, EAF1, TSPAN31, FAM184A, FZD2, SPATS2, SECISBP2,
RSBN1L, KCNT2, GULP1, EFNB1, RGS7BP, DCAF10, INPP5E, MIEF1, WASF2, ATOSA, NTAQ1, CD44, RANBP6, PPFIA1, TBPL1, YWHAG, PIK3C2G, COX7A2, MORF4L2, SOX2, FAM120A, NHLH2, CDC42BPB, OTP, CTDSPL2,
MRAS, MBD2, PLCXD3, SIX4, NAV3, LYRM7, CCDC6, SINHCAF, NIPBL, ZNF608, AKIRIN2, UBE2E2, STRN3, NHSL3, LMAN1, KDM6A, SYNM, RFX1, RAB11A, NUDT10, CANX, TMEM263, UBE2R2, TCF7L2, PPP4R1,
EPN2, EIF4G2, CUX2, TOPORS, ELAVL2, COPS2, TCF12, UBL3, YWHAQ, ZDHHC18, BLOC1S2, RANBP17, CTDSPL, SACM1L, AGGF1, ABI1, NOP58, HOXB2, FXR1, MTDH, TRRAP, COX6C, CLK2, MIMS1, AK4,
SP7, MAN1A1, ELOVL7, ZNF697, TET3, RSF1, SRSF3, CALM1, MRPS25, UBE2W, WDFY4, MIER3, PHF13, RIGI, DERL1, CRACD, PMEPA1, ID2, RIMKLB, MDGA2, SLC12A3, NRG3, CASD1, TMEM39A, PRRX2,
CEP104, FAT1, ANTXR1, FAM204A, LHFPL2, DDX3X, OTULIN, SNX30, CDK14, ADCY1, PDE10A, HYCC1, NUFIP1, FNTB, IPMK, SHANK2, RNF144A, CHURC1-FNTB, RNF141, ZSCAN29, ANKRD44, PKNOX1, KCNK10, ZBTB43, UBE2V2,
CDK17, MAPKAPK2, PTCH1, LRIG1, EHMT1, BPNT2, ALPK3, MNX1, SMCO1, FAM91A1, LHX1, SNX13, SETBP1, UBE2Z, TULP4, HOXC8, RBMS2, LRRC4C, SNIP1, OLIG3, CTBP2, ZNFX1, PIK3CG, SPINK5, SYT6,
BTG1, SHISAL1, TFDP2, NAMPT, DTL, HDGFL3, ADNP, RBFOX1, BICD2, MCTP2, KCTD20, ANKFY1, LANCL1, CCPG1, TPM3, GALNT1, MAGED2, CYP26B1, R3HDM2, NCOR1, OGT, INPP4A, CENPL, NKX2-1, MSRB3,
ACSL6, APLN, PCSK1, CA5B, PAN3, TOP2A, IER5, RIMS4, CNOT2, GPR85, CHML, SSR1, CAV3, MXRA5, SDC1, PAX6, CHRNE, PLEKHA6, ZNF667, UGGT1, RER1, LOC100507462, NR1D2, ABCE1, GALNT16,
HIP1, DACH1, SIRPB2, SPATS2L, KRT73, UCHL5, CNR1, ZNRF1, RYBP, ETS1, MEF2A, OLA1, AXL, BCAS1, HMGB1, MTHFD2L, SRSF2, RGMB, ZBTB7A, TK2, PRP4K, SP4, SOX11, ZNF576, NUP98,
RNMT, IPCEF1, NR3C2, SLC2A12, SPOCK2, ERBB4, FAM76B, ATP1B1, C1QTNF3, ZC3H6, PTPRD, FHIP2A, C2orf68, BBX, GRSF1, IPO5, AFF3, CBX5, LRTOMT, PHOX2B, CACNA1I, HOMEZ, TIA1, SYN1, PTP4A1,
ZNF704, DIS3, NFIA, MGAT4A, MYO10, KPNA6, PDE4D, USP31, RBMS3, USP14, CDK13, AEBP2, LSAMP, TENT4B, ERO1B, WNT5A, XYLT1, NUCKS1, GOSR1, DNAJC3, BTBD3, TMC5, ZNF652, ZFYVE26, PDS5A,
MRPL19, ITGB3, CMIP, ULK2, LRRC58, ARMH3, BAHD1, CCSAP, GFRA1, MGME1, HAUS3, RAB8B, ZNF148, SMAD2, TNPO1, ONECUT2, NR2F2, FGF2, IGF1, MTX3, ZNF664, NFAT5, CUX1, KIAA1549L, PTGR3,
HLF, SFMBT2, SYT2, N4BP1, TGFBR3, KIF1B, MAF, TMEM242, ORC4, PPM1H, FAXC, PHF21A, GK5, NOVA1, RC3H1, SH3TC2, ITPR2, SORBS1, KSR2
